GO0034626 fatty acid elongation polyunsaturated fatty acid
Homo sapiens, miEAA, miRWalk GO mature

microRNAs (11):
- hsa-miR-10a-5p
- hsa-miR-124-3p
- hsa-miR-16-5p
- hsa-miR-17-3p
- hsa-miR-192-5p
- hsa-miR-19b-3p
- hsa-miR-21-5p
- hsa-miR-215-5p
- hsa-miR-26b-5p
- hsa-miR-30a-5p
- hsa-miR-324-5p
